Organism: Homo sapiens
Source: ChEA3 tissue library, endocrine glands
Content: genes co-expressed with the factor in samples of this tissue

Co-expressed genes (300):
RAMP1, HAAO, DNAJC4, SGF29, RPL23AP61, RTRAF, RP11-481H12.1, GCHFR, CTC-448F2.3, CIRSR, CREB3L4, ZFYVE21, NSMCE1, TCEA2, TEX264, WDR25, ING4, PRIMPOL, TMEM179B, PCGF1, TTLL10, RP11-219G10.1, AC009414.1, RFXANK, CETN3,
RPL21P123, CCDC154, CTC-550B14.1, SFT2D1, RPS16, RPL21P40, OCEL1, APOBEC3H, DENND6B, RSPH1, MAP4K1, RP5-878I13.1, KLHDC9, HYI, PTPMT1, NUBP1, RP11-429P3.2, RP11-262D11.2, RP11-126D17.1, BACC1, STIMATE-MUSTN1, POP5, RP11-760D2.7, RPL31P1, RSPH14,
RPS7P3, RPL28, RPL37A, RP11-64K12.1, TMEM219, RPSAP46, GAPDHP24, RP3-347M6.1, RASGEF1C, CHADL, SLC6A13, AC007041.2, CD1D, HMGN2P11, HMGN3, LXN, THRAP3P1, NPIPA3, HNRNPDL, RP11-159H22.1, PPIB, SLC26A5, ALG1L1P, RP11-400K9.1, ZMYM3,
RP1-146I3.1, CASTOR1, RP11-561B11.1, KRABD1, CCDC191, RP5-1057J7.1, RBM17, RPL21P42, RP1-130H16.18, AAMP, DCTD, RP11-464D20.2, CUEDC2, THSD7B, AC092798.2, RNF25, TSTD1, RP3-522P13.1, FSAF1, RPS4XP20, OTUB1, RPS27, UBXN1, CNPY2, TRA2A,
VSNL1, GABRD, GAPDHP25, RPL5P32, RPL27AP, EIPR1, PHYHD1, NRGN, RP11-266L9.4, UROD, RP11-591L14.1, CTD-2213F21.1, RPL12P39, ZBED11, RPL37AP8, RNPC3, COPS6, TMSB15A, TSPAN6, SELENOS, ZMYND12, PYURF, CLNS1A, NPM1P41, RPL29P7,
ADPRS, USP11, NFU1, ANKRD65, KIAA1755, BEX4, RPL34P23, RP11-364M6.1, NDUFB10, AC087650.1, SPA17, HCST, ATP5IF1, RP11-520H14.1, ARF5, GLS2, TDRD10, RPS27A, RP5-854E16.2, RP11-366M4.1, PPIAP7, MAGEF1, TMEM14A, SLC6A12, RPL36A,
PSME1, TRAPPC1, RTN4IP1, LCMT1, TRMT112P3, RP11-1036F1.1, LYPLAL1, PRUNE1, ACTBP9, CIRBP, RPL6P8, PDK2, RP11-777B9.1, AC007563.4, H3-3B, RPS24P6, LRRC23, AC091654.7, EXOSC8, NAE1, RUFY1, TRIP4, PSME3IP1, KRI1, RNF216P1,
TMT1B, UBE2F, RPL21P2, RPLP1P6, DEMA1, GPS2P1, RP11-851M3.1, RP3-393E18.1, RALYL, PRH1, EIF4A1P2, ALKBH3, HOXD3, RPL27A, RPL21P3, C11orf52, LDHAP5, RPL15, RPL21P67, RPLP1, ZNF572, SLC29A3, SLC39A4, RP11-490K7.1, CRBN,
ANKDD1B, NDUFC2, AC092651.1, RP11-510M2.7, RPL21P9, RP11-85G20.1, NRIP2, DAPL1, LOC102724594, RPL36AP13, RP6-218J18.2, NACAP5, ASB11, RP11-195C7.2, NDUFB9, IL11RA, PALM, PLEKHA4, PGK1P2, ROBO3, LAD1, ARPC4, AC093107.7, ACTG1P16, RP11-58A11.2,
RP11-227H15.7, COPS5, RP11-392P7.1, PDCL3P5, HYAL2, RP11-165N19.2, CBY1, TLE6, HSPE1P7, PDE9A, SF3B2, RP11-80I15.1, AC005795.1, LHPP, GLI1, RPS10P20, RPL37P23, CZIB, PFN4, ZNF581, TMEM59, RPL21P106, NT5C3AP1, RPS3A, ZNF502,
RPL7P30, HDDC2, SAMM50, CRYZ, FMC1, RP11-641C17.1, AC094019.4, CCDC82, RPL9P18, ILKAP, PRSS50, RPL21P4, RP11-728C8.1, SC22CB-1E7.1, KAT14, AC016577.1, TMEM39B, MYL6P3, WDR93, CHMP2A, GGT5, DPH5, RNF167, RBM3, DNAJA1P3,
BEX2, EPHB6, KB-1247B1.1, RPS15AP25, ATP5PDP1, RP11-26H16.1, RP11-731J8.1, RP11-133K1.1, RP11-501C14.9, HMGB1P45, CFAP73, WASHC3, RBM34, RP11-83M16.3, DDX41, RP1-228P16.1, PFN1P11, NTPCR, CCDC175, ISCA2, ZNF76, RP11-152C15.1, ZFP2, CES1P1, BEND5

Transcription factor: THYN1 (thymocyte nuclear protein 1)
